Organism: Homo sapiens
Source: Enrichr library Rummagene transcription factors
Set type: gene sets mined from supplementary tables of open-access papers
Resource: https://rummagene.com/

Genes (23):
- GATA1 (GATA binding protein 1)
- BATF (basic leucine zipper ATF-like transcription factor)
- RBL1 (RB transcriptional corepressor like 1)
- GATA2 (GATA binding protein 2)
- FAF1 (Fas associated factor 1)
- OLIG1 (oligodendrocyte transcription factor 1)
- KLF4 (KLF transcription factor 4)
- KLF11 (KLF transcription factor 11)
- CREBBP (CREB binding lysine acetyltransferase)
- KLF1 (KLF transcription factor 1)
- FHL2 (four and a half LIM domains 2)
- CREB1 (cAMP responsive element binding protein 1)
- HES5 (hes family bHLH transcription factor 5)
- MXI1 (MAX interactor 1, dimerization protein)
- NFE2 (nuclear factor, erythroid 2)
- ATF3 (activating transcription factor 3)
- TCF7L2 (transcription factor 7 like 2)
- HSF1 (heat shock transcription factor 1)
- CUX1 (cut like homeobox 1)
- OLIG2 (oligodendrocyte transcription factor 2)
- MXD3 (MAX dimerization protein 3)
- MAFB (MAF bZIP transcription factor B)
- NFKB2 (nuclear factor kappa B subunit 2)

Gene set: PMC4161396-pone.0107133.pdf-2-SP1 SP1
Study: PMC4161396
